# Nephrotic Syndrome

Organism: Homo sapiens
Source: Enrichr library DisGeNET
Set type: genes associated with a disease
Resource: https://www.disgenet.org

Genes (181):
A2M, ABCB1, ACAT1, ACE, ACTN4, ADA, AGT, ALB, ALOX5, ANGPTL4, ANLN, APOA1, APOA4, APOB, APOE, APOL1, ARHGDIA, B2M, BRAF, C3, CASP10, CCL13, CCL2, CCND1, CD2,
CD2AP, CD44, CD80, CETP, CFL1, CHST14, CLU, CMIP, CNP, COL1A1, COL4A1, COL4A2, COL4A3, COL4A4, COL4A5, COQ2, COQ6, COQ8B, COX8A, CRB2, CTSL, CXCL8, DDC, DDN, DGAT1,
DGKE, ECE1, EDN1, EDNRA, EMP2, EXT1, F3, F5, F9, FGA, FGF2, FKBP5, FLT1, FN1, GATA3, GLA, GLO1, GPAM, GPC5, GSN, GSTM1, GSTP1, GSTT1, GUCA2B, HBEGF,
HLA-DRB1, HLP, HMBS, HPSE, HPX, HSD11B2, HT, IL12B, IL13, IL18, IL1A, IL1B, IL1R1, IL2, IL4, IL4R, INF2, IQGAP1, ITGA3, KANK1, KANK2, KANK4, KCNJ1, KDR, KIRREL1,
KTWS, LAGE3, LAMB2, LAMP1, LEP, LEPR, LGALSL, LIPC, LMX1B, LOX, LPA, LPL, LTA4H, LYZ, MAF, MEFV, MIR192, MIR30A, MMP1, MPV17, MUC16, MYH9, MYO1E, MYOC, NCK1,
NCK2, NLRP3, NOS1, NOTCH1, NPHS1, NPHS2, NPPC, NR3C1, NT5E, NUP107, OLFM1, OSGEP, PAX2, PCSK9, PDE5A, PDSS2, PLA2G7, PLCE1, PLCL1, PLG, PMM2, PPARGC1A, PRKCD, PTGS2, PTPRO,
RAC1, RELA, SAA1, SCARB2, SCNN1A, SCNN1B, SEMA6A, SERPINC1, SERPINE1, SLC17A5, SMAD1, SMARCAL1, SOAT2, SOD2, SYNPO, TBC1D9, TBX18, TET1, TF, TFPI, TGFB1, TNF, TP53RK, TPRKB, TRPC6,
VEGFA, VLDLR, WASL, WDR73, WT1, ZNF592
